Organism: Mus musculus
Source: miEAA, GO Annotations indirect mature

microRNAs (1):
- mmu-miR-7b-5p

microRNA set: cellular metabolic process (GO:0044237)
